GO term: molecular adaptor activity
Species: Rattus norvegicus
Database: Gene Ontology annotations
Description: The binding activity of a molecule that brings together two or more molecules through a selective, non-covalent, often stoichiometric interaction, permitting those molecules to function in a coordinated way.
Identifier: GO:0060090
Synonyms: binding, bridging
Parent terms: is a molecular_function
Child terms with annotated genes: triplet codon-amino acid adaptor activity (67); protein-macromolecule adaptor activity (1002); DNA-DNA tethering activity (7); membrane-membrane adaptor activity (23)
Aspect: molecular function
Further genes annotated only to more specific terms: 1028
Evidence codes: EXP inferred from experiment; IBA biological aspect of ancestor; IDA direct assay; IEA electronic annotation; IMP mutant phenotype; IPI physical interaction; ISO sequence orthology; ISS sequence or structural similarity

Genes annotated directly (27):
- Lamtor3 (late endosomal/lysosomal adaptor, MAPK and MTOR activator 3): contributes to, ISS; IBA; IEA; ISO
- Cav3 (caveolin 3): enables, IDA PMID:15961389; IBA; IEA; ISO
- Lamtor1 (late endosomal/lysosomal adaptor, MAPK and MTOR activator 1): contributes to, ISS; IBA; ISO
- Rbpms (RNA binding protein, mRNA processing factor): enables, IMP PMID:37548402
- Lamtor4 (late endosomal/lysosomal adaptor, MAPK and MTOR activator 4): contributes to, IEA; ISO
- Akap9 (A-kinase anchoring protein 9): enables, IEA; IBA; ISO
- Gphn (gephyrin): enables, IDA PMID:10844024
- Dlgap3 (DLG associated protein 3): enables, IPI with Shank3 PMID:10433269; IBA
- Dctn1 (dynactin subunit 1): enables, EXP PMID:31445682
- Vps39 (VPS39 subunit of HOPS complex): contributes to, ISO | enables, ISO
- Akap5 (A-kinase anchoring protein 5): enables, IDA (occurs in forebrain; occurs in synapse) PMID:10939335; IBA; ISO
- Capn3 (calpain 3): enables, ISS; ISO
- Lamtor1l1 (late endosomal/lysosomal adaptor, MAPK and MTOR activator 1 like 1): contributes to, ISS; IBA; ISO
- Akap6 (A-kinase anchoring protein 6): enables, IDA (occurs in heart) PMID:11590243
- Stxbp1 (syntaxin binding protein 1): enables, EXP PMID:21193638
- Vps18 (VPS18 core subunit of CORVET and HOPS complexes): contributes to, IEA; ISO
- Dtnb (dystrobrevin, beta): enables, IDA PMID:17610895; IBA
- Klhl17 (kelch-like family member 17): enables, IDA PMID:17062563
- Hcn2 (hyperpolarization activated cyclic nucleotide gated potassium and sodium channel 2): enables, IDA PMID:15265006
- Bloc1s6 (biogenesis of lysosomal organelles complex 1 subunit 6): enables, IBA; IEA
- Lamtor2 (late endosomal/lysosomal adaptor, MAPK and MTOR activator 2): contributes to, ISO | enables, IEA
- Homer1 (homer scaffold protein 1): enables, IPI with Shank3 PMID:10433269; IPI with Shank1 PMID:10433269
- Pde4dip (phosphodiesterase 4D interacting protein): enables, ISS; IBA; ISO
- Vamp2 (vesicle-associated membrane protein 2): enables, EXP PMID:19918058
- Nherf2 (NHERF family PDZ scaffold protein 2): enables, IMP PMID:22349218; IEA
- Akap13 (A-kinase anchoring protein 13): enables, ISS; ISO
- Nherf1 (NHERF family PDZ scaffold protein 1): enables, IMP PMID:21325834; IEA

Genes annotated directly: enables, IEA; ISO (39):
Aimp2, Becn1, Chchd3, Dhx16, Emilin1, Gcn1, Gigyf2, Irak2, Iscu, Itsn1, Lox, Mtmr3, Mtmr4, Myd88, Nubp1, Paqr4, Paxx, Pml, Ppp1r15b, Prnp, Psen1, Psmg3, Rev1, Rictor, Rragc,
Rragd, Sash1, Smarcd1, Snap91, Tab1, Tab2, Tbc1d31, Telo2, Ticam1, Tollip, Tpx2, Traf3ip3, Tyrobp, Zmynd10

Genes annotated directly: enables, IBA; ISO (13):
- Fis1 (fission, mitochondrial 1)
- Arrb1 (arrestin, beta 1)
- Cav1 (caveolin 1)
- Axin1 (axin 1)
- Glipr1l1 (GLIPR1 like 1)
- Cep63 (centrosomal protein 63)
- Wwc3 (WWC family member 3)
- Cacybp (calcyclin binding protein)
- Ifi27 (interferon, alpha-inducible protein 27)
- Cav2 (caveolin 2)
- Apbb1 (amyloid beta precursor protein binding family B member 1)
- Cyren (cell cycle regulator of NHEJ)
- Pclaf (PCNA clamp associated factor)

Genes annotated directly: enables, ISO (100):
- Mbd2 (methyl-CpG binding domain protein 2)
- H2az2l2 (H2A.Z histone variant 2 like 2)
- Egflam (EGF-like, fibronectin type III and laminin G domains)
- Psmg1 (proteasome assembly chaperone 1)
- Ticam2 (TIR domain containing adaptor molecule 2)
- Nlrp3 (NLR family, pyrin domain containing 3)
- Mpp7 (MAGUK p55 scaffold protein 7)
- Sp1 (Sp1 transcription factor)
- Arrb2 (arrestin, beta 2)
- Vim (vimentin)
- Mapkap1 (MAPK associated protein 1)
- Fnta (farnesyltransferase, CAAX box, subunit alpha)
- Mlph (melanophilin)
- Nmi (N-myc (and STAT) interactor)
- Crebbp (CREB binding lysine acetyltransferase)
- Draxin (dorsal inhibitory axon guidance protein)
- Tapbp (TAP binding protein)
- Col4a2 (collagen type IV alpha 2 chain)
- Cideb (cell death-inducing DFFA-like effector b)
- Nfatc2 (nuclear factor of activated T-cells 2)
- Mllt3 (MLLT3, super elongation complex subunit)
- Pkp2 (plakophilin 2)
- Kir3dl1 (killer cell immunoglobulin like receptor, three Ig domains and long cytoplasmic tail 1)
- Dync1li1 (dynein cytoplasmic 1 light intermediate chain 1)
- Tirap (TIR domain containing adaptor protein)
- Fem1a (fem-1 homolog A)
- Letmd1 (LETM1 domain containing 1)
- Trim14 (tripartite motif-containing 14)
- Eef1a1 (eukaryotic translation elongation factor 1 alpha 1)
- Myh14 (myosin heavy chain 14)
- Mavs (mitochondrial antiviral signaling protein)
- Hmga1 (high mobility group AT-hook 1)
- Kiss1r (KISS1 receptor)
- Mical3 (microtubule associated monooxygenase, calponin and LIM domain containing 3)
- Sars1 (seryl-tRNA synthetase 1)
- Sod3 (superoxide dismutase 3)
- Npm1 (nucleophosmin 1)
- Ppp1r3c (protein phosphatase 1, regulatory subunit 3C)
- Colq (collagen like tail subunit of asymmetric acetylcholinesterase)
- Ar (androgen receptor)
- Iqgap1 (IQ motif containing GTPase activating protein 1)
- Aldob (aldolase, fructose-bisphosphate B)
- Ippk (inositol-pentakisphosphate 2-kinase)
- Afap1 (actin filament associated protein 1)
- Wwc1 (WW and C2 domain containing 1)
- Usp18 (ubiquitin specific peptidase 18)
- H2az2 (H2A.Z variant histone 2)
- Sgk3 (serum/glucocorticoid regulated kinase family, member 3)
- Dlg1 (discs large MAGUK scaffold protein 1)
- Acp3 (acid phosphatase 3)
- Cdkn1b (cyclin-dependent kinase inhibitor 1B)
- Tab3 (TGF-beta activated kinase 1 (MAP3K7) binding protein 3)
- Ptpn11 (protein tyrosine phosphatase, non-receptor type 11)
- Lyrm4 (LYR motif containing 4)
- Cdh1 (cadherin 1)
- Dzip1 (DAZ interacting zinc finger protein 1)
- Ppp1r15a (protein phosphatase 1, regulatory subunit 15A)
- Bcl2 (BCL2, apoptosis regulator)
- Sppl2c (signal peptide peptidase like 2C)
- Mecp2 (methyl CpG binding protein 2)
- Hdac4 (histone deacetylase 4)
- Map2k2 (mitogen activated protein kinase kinase 2)
- Prdx4 (peroxiredoxin 4)
- Trex2 (three prime repair exonuclease 2)
- Insm1 (INSM transcriptional repressor 1)
- Tgfbr2 (transforming growth factor, beta receptor 2)
- Midn (midnolin)
- Rb1 (RB transcriptional corepressor 1)
- Vhl (von Hippel-Lindau tumor suppressor)
- E2f1 (E2F transcription factor 1)
- Scimp (SLP adaptor and CSK interacting membrane protein)
- Pglyrp1 (peptidoglycan recognition protein 1)
- Rab11fip3 (RAB11 family interacting protein 3)
- Alyref (Aly/REF export factor)
- Ofd1 (Ofd1 centriole and centriolar satellite protein)
- Col4a4 (collagen type IV alpha 4 chain)
- Psmd4 (proteasome 26S subunit ubiquitin receptor, non-ATPase 4)
- Bbln (bublin coiled coil protein)
- Ube2z (ubiquitin-conjugating enzyme E2Z)
- Vcl (vinculin)
- Itga2b (integrin subunit alpha 2b)
- Nkd2 (NKD inhibitor of WNT signaling pathway 2)
- Ldlr (low density lipoprotein receptor)
- Tank (TRAF family member-associated NFKB activator)
- Gpr108 (G protein-coupled receptor 108)
- Nlrp4 (NLR family, pyrin domain containing 4)
- Grb14 (growth factor receptor bound protein 14)
- Rbx1 (ring-box 1)
- Ager (advanced glycosylation end product-specific receptor)
- H2az2l3 (H2A.Z histone variant 2 like 3)
- Plcb3 (phospholipase C beta 3)
- Otud4 (OTU deubiquitinase 4)
- Nme4 (NME/NM23 nucleoside diphosphate kinase 4)
- Tcap (titin-cap)
- Polk (DNA polymerase kappa)
- Piwil4 (piwi-like RNA-mediated gene silencing 4)
- Bag6 (BAG cochaperone 6)
- Mrtfa (myocardin related transcription factor A)
- Ncbp1 (nuclear cap binding protein subunit 1)
- Ltbp1 (latent transforming growth factor beta binding protein 1)

Genes annotated directly: contributes to, ISO (5):
Vps16 Vps41 Vps11 Vps33a Lamtor5

Genes annotated directly: enables, IBA (45):
Apbb2, Apbb3, Arrdc2, Arrdc3, Arrdc5, Axin2, Clec18a, Crisp1, Crisp2, Crisp3, Crispld1, Crispld2, Deup1, Dlgap1, Dlgap2, Dlgap4, Dmd, Drp2, Dytn, ENSRNOG00000063241, Glipr1l2, Glipr2, LOC100363428, Myrip, R3hdml,
Rb1cc1, Sem1, Septin1, Septin10, Septin11, Septin12, Septin14, Septin2, Septin3, Septin4, Septin5, Septin6, Septin7, Septin8, Septin9, Sgta, Sgtb, Stra6, Txnip, Utrn

Genes annotated directly: enables, IBA; IEA; ISO (5):
- Cnot1 (CCR4-NOT transcription complex, subunit 1)
- Disc1 (DISC1 scaffold protein)
- Ecsit (ECSIT signaling integrator)
- Nelfa (negative elongation factor complex member A)
- Wwc2 (WW and C2 domain containing 2)

Genes annotated directly: enables, IEA (4):
Sav1 Pcnt Tradd Ecpas
